Organism: Xenopus tropicalis
Source: Gene Ontology annotations
Aspect: molecular function
Evidence codes: IBA biological aspect of ancestor; IEA electronic annotation; ISS sequence or structural similarity

Genes annotated directly (5):
- hdac4: enables, IEA
- sirt4 (sirtuin 4): enables, IBA
- hdac8: enables, IEA; ISS; IBA
- sirt1 (sirtuin 1): enables, IEA
- hdac5: enables, IEA

Genes annotated directly: enables, IEA; IBA (5):
hdac1, hdac11, hdac2, hdac3, hdac7

Further genes annotated to more specific terms (8):
- hdac10
- hdac6
- hdac9
- sirt2 (sirtuin 2)
- sirt3 (sirtuin 3)
- sirt3.2 (sirtuin (silent mating type information regulation 2 homolog) 3, gene 2)
- sirt6 (sirtuin 6)
- sirt7 (sirtuin 7)

GO term: histone deacetylase activity
Removal of an acetyl group from a lysine residue in a histone.
Identifier: GO:0004407
Synonyms: histone deacetylase activity (NAD-independent)
Parent terms: is a protein lysine deacetylase activity; is a histone modifying activity
Child terms with annotated genes: histone deacetylase activity, NAD-dependent (6); histone H3K deacetylase activity (3); histone H4K deacetylase activity (1); histone deacetylase activity, hydrolytic mechanism (11)
